spermatogenic failure 50
Drosophila melanogaster, Alliance of Genome Resources disease annotations

A spermatogenic failure that is characterized by azoospermia resulting from meiotic arrest at prophase I that has material basis in homozygous or compound heterozygous mutation in the XRCC2 gene on chromosome 7q36.1.

Identifier: DOID:0112272
Synonyms: SPGF50
Parent terms: is a autosomal recessive disease; is a spermatogenic failure; is a azoospermia
Evidence codes: IEA electronic annotation

Associated genes (1):
- Xrcc2 (X-ray repair cross complementing 2): implicated via orthology, IEA based on XRCC2 (Hsa)
